Gene list: gyrus rectus, right
Species: Homo sapiens
Database: Harmonizome dataset Allen Brain Atlas Adult Human Brain Tissue Gene Expression Profiles
Set type: tissue
Association: gene-tissue associations by differential expression of gene across tissues
Measurement: gene expression by microarray

High expression (130):
TWIST2, ALPL, HTR3B, TCAP, AQP9, GSG1, ADM5, SPMAP2, TOM1L1, AMDHD2, GID4, NEK2, OVOL2, CDK1, LYPD8, PITPNM3, SAP130, P2RX5, ACOT2, ARHGAP28, DKK2, CCDC68, COA7, TMEM200C, PRAP1,
ADTRP, GGCT, C2CD4C, SFTA1P, BORCS8-MEF2B, OVOL3, EVL, FHL3, CMTM8, GRIN3A, SCARA5, COL23A1, TCERG1L, TNFRSF11A, ASXL3, OTOGL, FREM3, L3MBTL4, PYDC2, PRTN3, PRNP, EEIG2, COL20A1, FAM110C, ABCC12,
CLDN20, LCE5A, CCNYL1, EXOC3-AS1, NKD2, XYLT1, LINC01140, METAP1, FRMPD2, C12orf43, LOC344593, B4GALT2, NAT14, PID1, MCHR2, TRABD2A, NCAM1-AS1, GPR26, TLN2, MYBPC1, PLXNA1, BTBD1, LOC284072, NUDT14, YY1P2,
NOL4L, RGR, ARHGAP20, GRIK3, FLJ22184, PGPEP1L, ACACA, NOL4, ZNRF1, KIF21B, RABGAP1, ASCL2, MRPL28, KREMEN2, AKIRIN2, ARHGAP33, ATP5MC2, XKR4, GPR160, NECTIN3, ENSA, SYP, NAA10, TPK1, ZNF513,
BAD, POM121L8P, GNB4, EXD1, SRRD, ZNF839, RS1, COBL, ARK2C, PPM1K, PCDH20, SLC30A4, PLXND1, TRIB2, GRM2, NRBF2, ZNF628, DMAC1, MEDAG, LSP1, CYS1, NPPA, GALNT17, JAZF1, TOPBP1,
GNA15, CX3CL1, GRPR, C12orf42, LRP3

Low expression (317):
SBSPON, AOC3, PCMTD2, C10orf62, MKS1, PDZK1, FRAT2, KANSL1, XIRP1, DDX43, CCL19, NUP205, CFAP97, CCDC40, ALX3, UEVLD, COL27A1, ZNF165, FHL5, MYO3A, FANCM, PRSS30P, ARID3B, CENPK, LOC728100,
RUFY3, VASP, PTCD3, LETM2, SINHCAF, RELT, EIF2AK3, ROPN1B, FIRRM, OR2M2, GALNT8, DND1, GBA3, SLFN11, PPP1R10, CASQ2, SOAT1, PPP1R3B, APBA3, GPX8, ZP1, KCNJ13, DUT, IZUMO2, POGLUT1,
PCGF2, CCDC66, IGFL3, CTTN, RPL13AP17, CILP, SEPHS1, BCL6B, SOX7, FRG2C, FRAT1, OSBPL2, SLC35B2, SLC30A6, USP54, MASP2, HNRNPF, PCSK9, NGFR, PRCD, ITGB2, ACBD3, EIF3M, VEGFC, SLC4A11,
KIF20A, HLA-DPB2, OR4A15, CIROZ, LOC100130700, ITGAV, TAP2, PBRM1, SLC18A1, CHIA, EIF5AL1, FOXR1, LRPPRC, OR5K3, TIPIN, NUDT12, CCDC126, LINC00475, HLA-DQB2, SLC24A5, ZBTB49, AK2, ATXN3, RNPEP, CSN1S1,
CCNE2, C11orf52, PLA2G4E, LOC100129104, JHY, TNRC6A, THAP10, ITIH2, ETFBKMT, SUZ12, UBOX5, VCAN, KRT78, STKLD1, PROKR1, MIRLET7BHG, TRIM63, NBPF1, ZMYM1, S100A9, CCR7, LOC100288798, TAAR8, LRRC52, KRTAP19-2,
MS4A6A, MARS2, TMED7, GCNT2, MYL4, SON, TRAM1, PCMTD1, SLC46A3, LAMA4, USP45, ITGB3BP, LHFPL6, PPP6R3, ZBTB39, AFF1, CPA4, DDX11, BUB3, NUDT19, SLC25A35, LDHAL6A, UBE4B, RCL1, NHEJ1,
FAIM, HLA-F-AS1, AZI2, HLTF, EEF1A1P9, KRTAP4-12, CSDC2, BAG5, FSD2, CNTLN, TMEM41B, PATE3, TRIM64EP, GJB7, TROAP, THRAP3, FLJ37201, PLP2, HERC3, CLGN, C2orf42, SAV1, PLAT, PARD6G, CATSPERT,
LRR1, EFCAB12, GLYAT, VASH2, PIGC, MKNK2, PHKA2, VAMP8, OR2T27, PNPLA5, CA3, LINC01002, ACP4, POLR2M, TMEM35A, DOLPP1, RRN3P2, TDH, KRTAP4-11, RAPGEF6, GPR148, GADD45B, RNF113A, ZNF137P, WFDC5,
TRIM4, FBXO43, CPS1, RIPK3, PYROXD1, LINC01588, KIAA1143, HIF1A, WASHC4, AMELY, DEFB121, OR7C2, SLC71A2, MFRP, FCRL5, ZBTB1, TMEM253, LOC100128288, ALKBH1, NUP188, CDKN2A, MISP, GPBP1L1, RBM12B-AS1, CTDSP1,
IRAK3, KRTAP5-10, CBR4, MDM2, SMCHD1, SLC10A5, OR6N1, MID2, C3orf22, RETNLB, ZNF273, FRMPD3, FATE1, PANX3, KCNE5, SLC22A5, NOTCH3, CASC3, SSR1, ZDHHC2, INTS2, GPX5, USP8, CCDC163, SLC38A2,
PTPN12, PPP1R14B, FOXN2, MYRFL, BUD13, NFKBIZ, OR11H4, TFAMP1, TCF19, HBP1, OR4D2, MFAP4, AP3S2, MAK16, LXN, EIF3H, HNF1A, SCAND2P, OMD, EEF2K, PADI6, CAVIN3, ATOSA, LRRC37A6P, HMGCS2,
IQCF2, ZNF799, VAMP4, KIZ, NFKBIA, SLC16A6, HSPA4L, TBC1D2B, PLCD4, MKLN1, SULT2B1, KRT19, PRELID3B, TTR, LOC729839, DUBR, CCL25, GPR157, KRTAP2-1, ZNF705A, FBXO15, CEP85, ANGPTL7, TRIM62, CDK4,
NHERF2, ESM1, LOC100132977, CYP39A1, FAM199X, SEC31A, IFIT5, BNIPL, ZC3H12A, MICB, ASCC2, OR1J4, AGBL2, FYB2, SBSN, NAGA, SLC66A1
